ERP44
Homo sapiens, miEAA, NPInter mature

microRNAs (18):
- hsa-miR-133a-3p
- hsa-miR-133b
- hsa-miR-145-3p
- hsa-miR-16-1-3p
- hsa-miR-219a-2-3p
- hsa-miR-29a-3p
- hsa-miR-29b-2-5p
- hsa-miR-29c-3p
- hsa-miR-3130-3p
- hsa-miR-3159
- hsa-miR-3163
- hsa-miR-33b-3p
- hsa-miR-504-5p
- hsa-miR-5195-3p
- hsa-miR-575
- hsa-miR-656-3p
- hsa-miR-661
- hsa-miR-935
